PMC6435069 F2
Homo sapiens, Enrichr library PFOCR Pathways 2023

Study: PMC6435069
Set type: genes read from a pathway figure of a published paper
Resource: https://pfocr.wikipathways.org/

Genes (10):
C2, CR1, TCN1, C3, C5, CD46, CS, C4A, C9, C4B
